# defense response to protozoan

Organism: Homo sapiens
Source: Harmonizome dataset GO Biological Process Annotations 2015
Set type: biological process

Reactions triggered in response to the presence of a protozoan that act to protect the cell or organism. (Gene Ontology, GO_0042832)

Genes (17):
- CD37 (CD37 molecule)
- BCL3 (BCL3 transcription coactivator)
- IL4R (interleukin 4 receptor)
- IRF4 (interferon regulatory factor 4)
- LYST (lysosomal trafficking regulator)
- IL4 (interleukin 4)
- BATF2 (basic leucine zipper ATF-like transcription factor 2)
- IL12B (interleukin 12B)
- IRF8 (interferon regulatory factor 8)
- SLC11A1 (solute carrier family 11 member 1)
- BATF (basic leucine zipper ATF-like transcription factor)
- IL12A (interleukin 12A)
- GBP2 (guanylate binding protein 2)
- TSPAN32 (tetraspanin 32)
- IL6 (interleukin 6)
- CLEC7A (C-type lectin domain containing 7A)
- IFNG (interferon gamma)

Link: http://amigo.geneontology.org/amigo/term/GO:0042832
